G61937QU
Homo sapiens, Enrichr library GlyGen Glycosylated Proteins 2022

Set type: proteins carrying a glycan
Resource: https://www.glygen.org/

Genes (9):
CLU, CSN1S1, FST, ITIH4, JCHAIN, LTF, PIGR, TNC, TNFRSF11B
